# MP:0006325 impaired hearing

Organism: Mus musculus
Source: Enrichr library MGI Mammalian Phenotype 2017
Set type: genes associated with a phenotype

Genes (86):
Actg1, Alms1, Aqp4, Atf2, Atoh1, Atp2b2, Atp6v0a4, Bmp4, Bsn, Cdh23, Cdkn1b, Celsr1, Chd7, Clrn1, CMAHP, Col11a2, Col1a1, Col2a1, Col4a4, Col9a1, Cs, Dnajc5, Ednra, Enpp1, Eps8l2,
Ercc6, Ercc8, Esrrg, Fam107b, Fam20c, Fbxo11, Fgfr3, Fos, Foxi1, Fzd4, Gjb6, Grid1, Grxcr1, Hpn, Isl1, Kcnj10, Ldah, Lmx1a, Lrp2, Mif, Mir96, Myh9, Myo3a, Myo6, Myo7a,
Nek5, Nog, Notch3, Otoa, Otog, Phex, Pls1, Pou3f4, Prkra, Pmp22, Rere, Sall4, Scn8a, Slc12a2, Slc12a7, Slc17a5, Slc19a2, Slc26a4, Slc26a5, Slc4a10, Slc4a11, Snap25, Sptbn4, Strc, Synj2,
Tecta, Tectb, Tgif1, Thrb, Tmc1, Tmem145, Trpv4, Ube3b, Wars2, Whrn, Zfyve26
